# PMC10330983-ab-22-0432-Supplementary-Table-11.pdf-113-FOXP2 FOXP2

Organism: Homo sapiens
Source: Enrichr library Rummagene transcription factors
Set type: gene sets mined from supplementary tables of open-access papers
Resource: https://rummagene.com/

Genes (15):
- FRY (FRY microtubule binding protein)
- GLRA3 (glycine receptor alpha 3)
- FUS (FUS DNA/RNA binding protein)
- FOXP2 (forkhead box P2)
- GLIPR2 (GLI pathogenesis related 2)
- GAP43 (growth associated protein 43)
- GADL1 (GAD like acidic amino acid decarboxylase 1)
- FRAS1 (Fraser extracellular matrix complex subunit 1)
- GABRR2 (gamma-aminobutyric acid type A receptor subunit rho2)
- FRYL (FRY like transcription coactivator)
- GABRA6 (gamma-aminobutyric acid type A receptor subunit alpha6)
- GABRB1 (gamma-aminobutyric acid type A receptor subunit beta1)
- GDAP1L1 (ganglioside induced differentiation associated protein 1 like 1)
- GINS1 (GINS complex subunit 1)
- GLRA2 (glycine receptor alpha 2)

Study: PMC10330983
